# somatic gonad

Organism: Caenorhabditis elegans
Source: WormEnrichr library Anatomy GeneRIF Predicted zscore
Set type: genes predicted for the term from their co-expression with genes already linked to it

Genes (200):
pqn-80, baz-2, kal-1, cdc-25.2, W03G11.4, rga-2, dip-2, adr-1, atf-6, sdn-1, pqn-87, bed-2, T09B4.5, tam-1, vav-1, ldb-1, mtm-5, unc-40, sup-26, alg-2, mbk-2, crb-1, dpy-27, sax-3, sma-1,
F52G3.1, cht-1, hst-3.2, rig-4, zag-1, nlr-1, pop-1, egl-46, hbl-1, C05D9.7, C52B9.8, egl-27, hmp-1, F53B3.5, cdh-3, ptp-3, Y39G10AR.11, ceh-20, set-16, lrch-1, myrf-2, src-1, sur-2, vab-1, arrd-4,
EEED8.15, atf-2, mab-20, F33E2.5, wnk-1, bet-1, pxd-1, gogo-1, ceh-58, lin-17, ncam-1, dpy-17, mec-8, afd-1, F14B4.1, col-121, let-19, Y75B8A.6, dpy-22, tol-1, hmr-1, F47G4.4, swsn-4, gei-8, chd-7,
toca-1, ncx-3, coh-1, ebax-1, pkn-1, let-711, ddr-2, tres-1, ZK484.3, ztf-6, sto-1, cbp-1, clec-78, rho-1, pqn-41, ajm-1, rbr-2, C16H3.3, F46H5.4, fbxc-51, eya-1, cam-1, sup-37, cfz-2, tsp-17,
K10C3.4, igcm-3, miz-1, lin-66, K09F5.6, sop-2, csk-1, nsy-1, daf-19, hmg-11, T26C12.3, top-2, chd-3, pis-1, lam-1, zfp-1, hlb-1, skr-21, gei-4, jmjd-3.1, dyf-7, unc-44, dys-1, mig-15, Y49A10A.2,
sam-10, cst-1, cls-3, ssl-1, spat-3, sor-1, ttyh-1, magi-1, efn-4, lron-11, lam-2, ifa-3, bath-9, let-526, epg-7, madd-2, cnt-2, bet-2, cdh-4, pha-4, M03D4.4, pbrm-1, mel-11, ten-1, osg-1,
R03H10.2, F59C12.3, syd-2, dlg-1, swsn-1, syg-2, chdp-1, mig-10, cdh-9, lam-3, pqn-15, inx-3, dpy-21, ain-2, F31A3.5, R09E10.5, unc-84, dex-1, din-1, K01A2.3, plx-2, emb-5, lgl-1, sax-7, flcn-1,
pat-9, mig-38, ptrn-1, cey-1, F20C5.6, mrck-1, spc-1, B0228.6, daf-1, unc-70, exc-4, jac-1, pqn-65, swsn-7, hrpr-1, dgn-1, nab-1, citk-1, C06B8.7, unc-5, let-418, W04A8.4, grdn-1, set-19, ced-11
